Congenital Blindness
Homo sapiens, Enrichr library GeDiPNet 2023

Set type: genes associated with a disease
Resource: http://gedipnet.bicnirrh.res.in/

Genes (9):
- XRCC4 (X-ray repair cross complementing 4)
- ATIC (5-aminoimidazole-4-carboxamide ribonucleotide formyltransferase/IMP cyclohydrolase)
- CEP290 (centrosomal protein 290)
- LRAT (lecithin retinol acyltransferase)
- SARDH (sarcosine dehydrogenase)
- LRP5 (LDL receptor related protein 5)
- RD3 (RD3 regulator of GUCY2D)
- NSMCE2 (NSE2 SUMO ligase component of SMC5/6 complex)
- RPE65 (retinoid isomerohydrolase RPE65)
